protein localization to synapse (GO:0035418)
Caenorhabditis elegans, WormEnrichr library GO Biological Process GeneRIF Predicted zscore

Set type: genes predicted for the term from their co-expression with genes already linked to it

Genes (200):
nhr-1, H11E01.3, lin-59, hif-1, rpm-1, unc-16, unc-49, unc-1, mgl-3, T13H5.1, tag-180, sma-9, unc-53, snt-4, pde-4, mpz-1, glr-5, tyra-3, dgk-3, marc-5, lgc-39, seb-3, trp-2, dop-2, tax-6,
frm-8, madd-4, kcnl-1, zag-1, slo-2, Y73F8A.5, dgk-5, jnk-1, unc-79, nep-21, spv-1, unc-80, gar-2, inx-1, sol-1, ccb-1, lin-2, sipa-1, mig-39, F54G2.1, K09F5.6, jac-1, abts-3, nep-26, lad-2,
rhgf-1, cest-19, W05H12.1, unc-31, lge-1, F10E7.9, dep-1, cha-1, tpa-1, shl-1, rab-3, ptp-3, ida-1, nlg-1, rbf-1, ncx-4, rig-3, ubc-17, feh-1, ctbp-1, kin-29, lec-3, unc-103, C26D10.6, slo-1,
Y54G2A.26, syg-1, pll-1, clh-2, cla-1, aex-3, plx-2, cdka-1, cfi-1, frm-3, arcp-1, mfsd-6, dmsr-8, lin-14, rgs-6, unc-10, max-1, unc-14, klp-4, K05F1.6, F28E10.1, qui-1, unc-70, unc-77, jph-1,
egl-10, sad-1, atgp-1, ckr-2, exp-2, gpcp-1, ptp-1, cab-1, nep-11, egl-2, unc-36, syd-1, cpna-5, unc-58, unc-18, kvs-3, kin-2, clip-1, daf-5, T28D6.4, unc-13, ZC581.9, hda-4, dmsr-1, pghm-1,
bug-1, rimb-1, egl-19, H10E21.5, fmil-1, dgk-1, gfrl-1, nlr-1, T12A7.2, pdfr-1, C03H5.6, tbc-16, unc-43, nrsn-1, dop-5, pitp-1, DH11.5, F21D12.3, unc-7, twk-2, egl-8, unc-41, camt-1, unc-64, che-12,
unc-44, rpy-1, ptl-1, glc-3, pde-1, sem-4, unc-2, kcc-2, ZK265.7, bam-2, gbb-1, prhg-1, unc-104, tom-1, che-3, dyc-1, kin-1, zoo-1, mec-1, Y64G10A.7, unc-9, madd-2, lev-10, unc-73, acy-1,
jip-1, ilcr-1, dlk-1, cmk-1, tmc-1, F32B5.7, F54E4.3, gbb-2, trk-1, nrx-1, nca-2, gpa-7, ZK287.1, lim-9, T28D6.5, exc-7, dyn-1, C29H12.6, zfh-2, B0198.3, cdh-1, plc-1, olrn-1, W03G11.4, nssp-70
